Organism: Homo sapiens
Source: miEAA, miRWalk GO mature

microRNAs (20):
hsa-miR-628-3p hsa-miR-99b-3p hsa-miR-221-3p hsa-miR-940 hsa-miR-193b-3p hsa-miR-331-3p hsa-miR-26b-5p hsa-miR-146a-5p hsa-miR-423-5p hsa-miR-335-5p hsa-miR-92a-3p hsa-miR-484 hsa-miR-7-5p hsa-miR-877-5p hsa-miR-299-5p hsa-miR-23b-3p hsa-miR-18a-5p hsa-miR-186-5p hsa-miR-26a-5p hsa-miR-615-3p

microRNA set: GO0045780 positive regulation of bone resorption
